Organism: Mus musculus
Source: TFLink, small- and large-scale evidence

Targets (1383):
1110004F10Rik, 1700049E17Rik1, 1700049E17Rik2, 1810024B03Rik, 2210016L21Rik, 2810408A11Rik, 3110001I22Rik, 3110070M22Rik, 4833439L19Rik, 4933424G06Rik, 4933430I17Rik, 9430015G10Rik, 9930111J21Rik2, Aak1, Aamp, Aarsd1, Abcf2, Abhd13, Ablim2, Abraxas1, Abt1, Aco1, Acot2, Actr1b, Adck1,
Adipor2, Adk, Ado, Adsl, Adss2, Aff1, Afg1l, Aga, Agbl5, Ahctf1, Ahcyl2, Ahsa1, Aimp1, Airim, Ak6, Ak9, Akirin2, Akt1s1, Akt2, Alg12, Alg2, Alg9, Alkbh1, Alkbh4, Alkbh8,
Aloxe3, Alpi, Amd1, Ammecr1l, Amn1, Anapc15, Anapc7, Angel2, Ankra2, Ankzf1, Ap1ar, Ap2b1, Ap2m1, Ap2s1, Ap3m1, Ap4e1, Ap5s1, Apba3, Apbb1ip, Aph1a, Aplf, Apmap, Aptx, Aqr, Arap1,
Arhgap11a, Arhgef1, Arid4b, Arih2, Arnt, Arpc5l, Aste1, Asxl1, Atad2, Atf6b, Atg13, Atg5, Atg7, Atg9a, Atl2, Atp10d, Atp13a4, Atp5mc1, Atp5mg, Atp5pb, Atp5pf, Atp5po, Atp6v0a1, Atp6v0b, Atp6v1c1,
Atp6v1g2, Atpaf2, Atpsckmt, Atxn7l2, Aup1, Aurka, Avpi1, B2m, B3galt6, B9d1, Babam1, Bag6, Banp, BB014433, Bckdha, Bcl2a1d, Bcl2l12, Bet1, Bfar, Blcap, Bloc1s3, Bloc1s5, Blzf1, Bod1, Bola1,
Borcs7, Brat1, Brca1, Brk1, Brms1, Brms1l, Brpf1, Btbd8, Btg1, Btrc, Bub1b, Bub3, Bud31, Bysl, C2cd3, Ca11, Cactin, Calcoco1, Calcrl, Calm1, Calm2, Calm3, Calr3, Calu, Camsap2,
Cant1, Capn15, Caprin1, Carf, Catspere2, Cblb, Cbr4, Ccdc107, Ccdc124, Ccdc126, Ccdc163, Ccdc174, Ccdc181, Ccdc191, Ccdc77, Ccng2, Ccnl1, Ccnl2, Ccpg1, Ccser2, Cct5, Cct6b, Cct8, Cd48, Cd84,
Cdadc1, Cdc123, Cdc40, Cdc45, Cdca3, Cdca8, Cdk10, Cdk11b, Cdk12, Cdk19, Cdk5, Cdk5rap2, Cds2, Ceacam1, Cenpl, Cenpx, Cep120, Cep128, Cep135, Cep170, Cep44, Cep57l1, Cep76, Cep78, Cep89,
Cfap20, Cfap210, Cfap61, Cftr, Chchd3, Chchd4, Chd8, Chfr, Chil5, Chkb, Chmp4b, Chordc1, Chrac1, Chrdl2, Ciao1, Cic, Cilk1, Cinp, Cirsr, Cks1b, Cldnd1, Clec16a, Clhc1, Clp1, Clptm1,
Cmah, Cnih4, Cnot1, Cnot10, Cnot4, Cnot9, Cnpy4, Coa4, Cog3, Coil, Commd6, Commd9, Cope, Cops2, Cops3, Cops4, Cops7b, Coq4, Cox11, Cox15, Cox7a2l, Cox7c, Cplane2, Cradd, Crebl2,
Crebzf, Creld2, Crnkl1, Crtc2, Cryz, Cryzl1, Csnk1g1, Csnk2a1, Csnk2b, Cstdc2, Cstf1, Ctdp1, Ctu1, Cwc22, Cwc25, Cwf19l2, Cxxc1, Cyb561a3, Cyb561d2, Cyb5d1, Czib, Dars2, Daxx, Dcaf1, Dcaf11,
Dcaf6, Dcakd, Dcps, Dctn4, Dctn6, Ddit3, Ddost, Ddx18, Ddx23, Ddx47, Ddx49, Decr2, Dedd, Desi2, Dffa, Dgkz, Dhdds, Dhfr, Dhodh, Dhx15, Dhx16, Dhx33, Dhx36, Dhx38, Dhx8,
Dis3, Dis3l2, Dmac1, Dmxl1, Dnaaf10, Dnaaf19, Dnaja3, Dnajc12, Dnajc17, Dnajc2, Dnase1l3, Dnm1l, Dot1l, Dpagt1, Dph3, Dph6, Dpm1, Dpm2, Dpp3, Dpp8, Drg2, Dtl, Dtx2, Dus1l, Dux,
Duxf3, Dync1i2, Dzank1, Eaf1, Edc3, Edem3, Edrf1, Efcab11, Eftud2, Egln2, Ehd1, Eif2b4, Eif2s2, Eif3c, Eif3e, Eif3k, Eif4g1, Eloc, Elp3, Elp6, Emsy, Enkd1, Enkur, Enthd1, Entpd6,
Eny2, Ephb6, Epo, Ercc1, Erg28, Erh, Erlin2, Erp44, Esco2, Esf1, Espl1, Etfdh, Exoc7, Exosc10, Exosc3, Exosc5, Faap24, Faf2, Fam168a, Fam174a, Fam229b, Fam53c, Fam8a1, Fancc, Farsa,
Farsb, Fastkd1, Fastkd5, Fbf1, Fbxl15, Fbxl17, Fbxl19, Fbxl9, Fbxo28, Fbxo38, Fbxo46, Fbxo48, Fbxo8, Fbxo9, Fbxw7, Fcmr, Fcsk, Fdps, Fen1, Fgd4, Fh1, Fig4, Fis1, Fkbpl, Flad1,
Fmc1, Foxa3, Foxo6, Fpgs, Fryl, Ftl1, Fto, Ftsj3, Fuca1, Fus, Fyco1, Gabpa, Galk2, Galm, Gata3un, Gbp10, Gbp4, Gbp8, Gclm, Get1, Gfap, Ggps1, Ghitm, Gid4, Gin1,
Gipc2, Glce, Gm10715, Gm10717, Gm10718, Gm10719, Gm10720, Gm10722, Gm10800, Gm11168, Gm19684, Gm20390, Gm20517, Gm21149, Gm21738, Gm26920, Gm26965, Gm28041, Gm28044, Gm28557, Gm43738, Gm5113, Gm6034, Gm7945, Gm9758,
Gmfg, Gmpr2, Gnb2, Gorab, Gosr1, Gpank1, Gpbp1l1, Gpkow, Gpr19, Grcc10, Grk4, Grwd1, Gsk3a, Gspt1, Gtf2b, Gtf2f1, Gtf2h4, Gtf3a, Gtf3c5, Gtpbp2, Gtse1, Gucd1, H2-Eb1, H2-K1, H2-M3,
H2-Q4, H2-Q6, H2-Q7, H2-T10, H2-T22, H2-T23, H2ac11, H2ac13, H2ac18, H2ac22, H2ac23, H2ac4, H2ac6, H2ac7, H2ac8, H2bc18, H2bc4, H2bc9, H3c2, H4c1, Hadha, Hadhb, Harbi1, Haus6, Hbs1l,
Hdgf, Hdhd2, Hdlbp, Hemk2, Hepacam2, Hexim1, Higd2a, Hikeshi, Hipk2, Hirip3, Hist1h2ap, Hivep3, Hjurp, Hmbox1, Hmg20a, Hmgb1, Hmgb3, Hmgcr, Hmgcs1, Hmgxb4, Hs2st1, Hsbp1, Hsp90b1, Hspa9, Hspb6,
Hsph1, Htra2, Hypk, Icam2, Ier3ip1, Ifit1bl1, Ifit3b, Ifrd1, Ifrd2, Ift20, Ift38, Ift46, Ift56, Ift70a1, Ift70b, Ift81, Il1rl2, Ing3, Ing4, Ino80b, Ino80e, Insig2, Ints3, Ints8, Ints9,
Invs, Ipo13, Iqcg, Iqgap3, Irf3, Irgq, Isca2, Iscu, Itfg2, Itpkc, Itpr1, Itsn1, Jmjd8, Jtb, Kansl1, Kat7, Katnal1, Katnb1, Katnbl1, Kbtbd6, Kbtbd7, Kbtbd8, Kdg4, Kdm8, Kiaa0895,
Kif15, Kif2c, Kif9, Kifap3, Kifc1, Klhdc9, Klhl12, Klhl18, Klhl20, Klhl28, Klhl9, Kmt5c, Knl1, Kpna3, Krr1, Krt222, Krtap12-20, Kti12, Kxd1, L3mbtl2, Lamtor1, Lamtor2, Larp4, Lars1, Lca5,
Lclat1, Lcorl, Lemd2, Lig1, Lig4, Lman2, Lmbr1l, Lrpprc, Lrrc40, Lrrc41, Lrrc45, Lrrfip2, Lrwd1, Lsg1, Lsm10, Lsm2, Lsr, Lyrm9, Lztr1, M6pr, Mad1l1, Madd, Maf1, Mak16, Map3k10,
Map4k1, Marf1, Mastl, Mau2, Max, Mcee, Mcur1, Med17, Med20, Med24, Med25, Med31, Med4, Med6, Men1, Mepce, Mettl17, Mettl26, Mettl6, Mfap1a, Mfap1b, Mff, Mfsd11, Mib2, Micos13,
Mid1, Miga2, Mindy1, Mis18a, Mitd1, Mitf, Mkks, Mks1, Mlf2, Mlst8, Mmachc, Morf4l1, Mospd3, Mpc2, Mphosph10, Mrpl19, Mrpl30, Mrpl32, Mrpl34, Mrpl44, Mrpl46, Mrpl48, Mrpl54, Mrpl55, Mrps10,
Mrps11, Mrps5, Mrps9, Mrtfa, Mt-Cyb, Mtco1, Mtco2, Mterf1a, Mterf2, Mtmr4, Mtnap1, Mtnd1, Mtnd2, Mtnd4, Mtnd4l, Mtnd5, Mtrf1l, Mutyh, Mvb12a, Mynn, Mzf1, N4bp1, N4bp2l2, Naa38, Naa40,
Nampt, Napa, Napepld, Nars1, Nasp, Nat10, Nbr1, Ncln, Ndc1, Ndufa3, Ndufa9, Ndufaf3, Ndufb5, Ndufs2, Ndufs5, Ndufs7, Ndufv1, Ndufv2, Ndufv3, Nedd8, Neil1, Nek11, Nek4, Nek7, Nelfb,
Neurl4, Nfatc2ip, Nfatc3, Nfkbib, Nfkbie, Nfkbil1, Nfxl1, Nicn1, Nkiras1, Nlk, Nmbr, Nme1, Nme7, Nmi, Nmt1, Noa1, Nop10, Nop14, Nop16, Nosip, Nprl2, Nr6a1, Nrdc, Nrde2, Nsun2,
Nt5c3, Nthl1, Nucb1, Nudt13, Nudt5, Nuf2, Nufip2, Nup153, Nup205, Nup85, Nup88, Nutf2, Nvl, Nxn, Odad3, Ogdh, Or10aa1, Or52z13, Orc4, Ormdl3, Osbpl11, Ostc, Otud5, Otud6b, Oxa1l,
Oxnad1, Pa2g4, Pabpc4, Pacc1, Pafah2, Pag1, Paip2, Pals1, Pank3, Pask, Patj, Pbdc1, Pcm1, Pcp4, Pdap1, Pdcd10, Pdcl, Pde4dip, Pde6d, Pdhx, Pdzd7, Peak1, Pemt, Per1, Pes1,
Pex10, Pex12, Pex26, Pex7, Pfdn6, Pgam1, Phb1, Phf12, Phf23, Phlpp1, Phospho2, Pierce2, Pigm, Pigu, Pik3ca, Pin1, Pitpna, Pkn3, Plaa, Plekhg2, Plgrkt, Pmm1, Pmvk, Pnisr, Pnkd,
Pno1, Pnrc2, Poc1a, Poc5, Poldip3, Pole3, Polg, Polg2, Polr1g, Polr2b, Polr2m, Polr3b, Polr3f, Polr3gl, Pomk, Pop7, Ppcdc, Ppih, Ppm1d, Ppme1, Ppp1cb, Ppp1r12b, Ppp1r12c, Ppp1r13l, Ppp1r21,
Ppp1r37, Ppp1r7, Ppp2r3c, Ppp2r5b, Ppp4r2, Ppp4r3b, Ppp6c, Pprc1, Pradc1, Prcc, Prdm2, Prkar1a, Prkcsh, Prmt5, Prmt6, Prorp, Prpf19, Prpf31, Prpf38b, Prpsap1, Prrg2, Prune1, Psma2, Psmb5, Psmb8,
Psmb9, Psmc2, Psmc4, Psmc5, Psmd1, Psmd3, Psmd4, Ptbp1, Ptprc, Pyroxd1, Qtrt2, R3hdm1, Rab11a, Rab13, Rab21, Rab23, Rab27a, Rab29, Rab2b, Rab3a, Rab3gap2, Rab4b, Rab5c, Rab8b, Rabac1,
Rabepk, Rabif, Rac3, Rad17, Rad18, Rad51, Rad52, Rad54b, Rad54l2, Ralbp1, Ranbp10, Ranbp2, Rangap1, Raver1, Rbak, Rbbp4, Rbbp5, Rbl2, Rbm15, Rbm25, Rbm5, Rdh14, Rex2, Rexo2, Rexo4,
Rfc3, Rfk, Rgs12, Rgs18, Riox1, Rlf, Rnf10, Rnf114, Rnf121, Rnf14, Rnf20, Rnf44, Rnft1, Rnft2, Rpain, Rpgrip1l, Rpia, Rpl11, Rpl15, Rpl18, Rpl18a, Rpl19, Rpl23a, Rpl24, Rpl26,
Rpl27, Rpl32, Rpl34, Rpl35a, Rpl36, Rpl38, Rpl4, Rpl41, Rpl6, Rplp2, Rpn1, Rpp14, Rprd2, Rps12, Rps14, Rps18, Rps21, Rps23, Rps25, Rps26, Rps27, Rps27a, Rps3, Rps3a1, Rps5,
Rps6kb1, Rps7, Rps8, Rptor, Rrm1, Rsbn1, Rsl1, Rttn, Rxrb, S100pbp, Sac3d1, Sacm1l, Samsn1, Sart3, Sass6, Saxo6, Sbf1, Scaf1, Scamp2, Scp2, Scrn3, Sdccag8, Sde2, Sdf4, Sec11c,
Sec23ip, Sec61b, Sec62, Seh1l, Sel1l, Selenof, Selplg, Sema3b, Septin2, Serbp1, Serinc4, Serpini1, Sesn1, Setd6, Setmar, Sf3a3, Sf3b2, Sf3b4, Sfi1, Sfswap, Sfxn3, Sfxn4, Sgf29, Sharpin, Shc1,
Sidt2, Sil1, Sipa1, Sipa1l3, Sirt2, Sirt4, Sla2, Slc22a29, Slc23a2, Slc30a5, Slc33a1, Slc33a2, Slc35a3, Slc35b4, Slc38a10, Slc39a13, Slc39a3, Slc39a7, Slc39a9, Slc41a1, Slc4a1ap, Slc4a2, Slirp, Slmap, Slx4ip,
Smarca4, Smarca5, Smarcal1, Smc2, Smcr8, Smdt1, Smim11, Smim13, Smim19, Smim30, Smim7, Smn1, Smok3c, Smpd3, Snapin, Snd1, Snhg16, Snrnp200, Snrnp70, Snrpd3, Snrpe, Snx16, Snx17, Sp140l2, Sp4,
Spag7, Spata31e2, Spcs2, Spdye4b, Spef1, Sphk2, Spice1, Spink10, Spns1, Srcap, Srd5a1, Srebf1, Srebf2, Srfbp1, Srp14, Srsf2, Ssmem1, Ssr2, St13, St3gal2, Stau1, Stil, Stk25, Stradb, Stxbp4,
Suclg1, Suco, Sugp1, Supt5, Supt7l, Surf6, Swt1, Sympk, Synj2bp, Syt3, Szrd1, Tacc3, Taco1, Taf13, Taf15, Taf1a, Taf6, Taf7, Taf9, Taok1, Tap1, Tarbp2, Tbc1d10b, Tbc1d17, Tbc1d32,
Tbck, Tbl3, Tbrg4, Tcf3, Tcf4, Tdg, Tdp1, Tdp2, Terf2, Tespa1, Tex9, Tfcp2, Tfeb, Tfpt, Tgif1, Thap11, Thg1l, Thnsl1, Thrap3, Tia1, Tial1, Timm13, Timm21, Timm22, Tm9sf1,
Tmed1, Tmed10, Tmem101, Tmem115, Tmem127, Tmem129, Tmem138, Tmem156, Tmem161a, Tmem167b, Tmem191, Tmem192, Tmem208, Tmem220, Tmem243, Tmem258, Tmem267, Tmem39a, Tmem41b, Tmem43, Tmem64, Tmem94, Tmod3, Tmx4, Tnfaip1,
Tnfaip8l2, Tnip2, Toe1, Togaram1, Tomm40l, Tomm5, Top3a, Tor2a, Tox4, Tpgs1, Tpx2, Traf5, Traf7, Trak2, Trap1, Trappc13, Trappc2b, Trappc4, Trappc6a, Trappc9, Trim12c, Trim23, Trim28, Trim34a, Trim59,
Trip4, Trmt1, Trmt10b, Trmt1l, Trp53, Trpc4ap, Trpm8, Trub1, Trub2, Tsc2, Tsc22d4, Tsnaxip1, Tspan3, Tspan6, Tssc4, Tssk6, Ttc1, Tti2, Ttll5, Tubd1, Tube1, Tufm, Tut1, Txndc11, Txnl4b,
Tysnd1, Tyw2, Tyw3, Ube2g1, Ube2g2, Ube2i, Ube2s, Ubox5, Ubp1, Ubqln4, Ubr2, Ubr3, Ubxn2b, Ubxn4, Ubxn7, Ufd1, Ufm1, Ufsp2, Uggt2, Ugt1a1, Ulbp1, Umps, Unc45a, Unk, Upf2,
Uqcc4, Uqcr10, Uqcrfs1, Uqcrh, Usf1, Usf3, Ushbp1, Usp31, Usp37, Usp48, Usp5, Uspl1, Utp11, Utp3, Vcf1, Vcp, Vcpip1, Vipas39, Vmn2r115, Vps35l, Vps41, Vps45, Vps4b, Vps50, Vps51,
Vps52, Vps8, Vrk1, Vta1, Vti1b, Wapl, Wasf1, Washc1, Washc4, Wbp1l, Wbp2, Wdfy1, Wdfy2, Wdr12, Wdr36, Wdr37, Wdr46, Wdr62, Wdr73, Wdr75, Wdr76, Wdr77, Wdr81, Wdr83, Wipf1,
Wnk1, Wrap53, Wrnip1, Wsb1, Wtip, Wwp1, Xndc1, Xntrpc, Xpnpep3, Xpo6, Xpr1, Xrra1, Yars1, Yars2, Yif1b, Yipf2, Yme1l1, Ypel5, Zbp1, Zbtb17, Zbtb40, Zbtb8os, Zc3h3, Zc3h6, Zcchc8,
Zcwpw1, Zdhhc4, Zfp110, Zfp128, Zfp146, Zfp148, Zfp157, Zfp202, Zfp219, Zfp235, Zfp26, Zfp260, Zfp273, Zfp383, Zfp384, Zfp414, Zfp444, Zfp457, Zfp458, Zfp566, Zfp58, Zfp60, Zfp606, Zfp607b, Zfp661,
Zfp691, Zfp708, Zfp729a, Zfp738, Zfp746, Zfp747, Zfp748, Zfp759, Zfp770, Zfp784, Zfp787, Zfp788, Zfp790, Zfp830, Zfp84, Zfp85, Zfp87, Zfp933, Zfp940, Zfp953, Zfyve1, Zfyve19, Zmat2, Zmat5, Zmym1,
Zmym6, Zpbp2, Zranb3, Zscan2, Zscan22, Zswim9, Zup1, Zwilch

Transcription factor: Nlrc5 (NLR family, CARD domain containing 5)
